FAM25G (Homo sapiens): relations recorded in curated interaction databases

FAM25G interacts with ARMC10 (BioGRID) [PMID 32296183]; ARMCX3 (BioGRID) [PMID 32296183]; CCR1 (BioGRID) [PMID 33961781]; COX16 (BioGRID) [PMID 32296183]; GPD1 (BioGRID) [PMID 32296183]; IGLL1 (BioGRID) [PMID 32296183]; KLHL35 (BioGRID) [PMID 32296183]; LCN1 (BioGRID) [PMID 32296183]; LCN2 (BioGRID) [PMID 32296183]; MIEF1 (BioGRID) [PMID 32296183]; MIEF2 (BioGRID) [PMID 32296183]; PPIC (BioGRID) [PMID 32296183]; PPIF (BioGRID) [PMID 32296183]; S100A6 (BioGRID) [PMID 32296183]; SNX1 (BioGRID) [PMID 32296183]; TDRKH (BioGRID) [PMID 32296183]; TOMM20L (BioGRID) [PMID 32296183]; TTPA (BioGRID) [PMID 32296183]; ZFAND3 (BioGRID) [PMID 32296183].